Gene list: PMC7610386-EMS118040-supplement-Supplementary Note.pdf-3-IKZF1 IKZF1
Species: Homo sapiens
Database: Enrichr library Rummagene transcription factors
Study: PMC7610386
Set type: gene sets mined from supplementary tables of open-access papers
Resource: https://rummagene.com/

Genes (24):
CCDC6, PLCG2, SCIMP, ACE, TSPAN14, EPHA1, APH1B, VKORC1, MS4A4E, FERMT2, SPPL2A, CD33, SPI1, ADAM10, PICALM, PILRB, ABCA7, ECHDC3, SORL1, MS4A4A, SLC24A4, SIGLEC6, TSPOAP1, CASS4
